# autosomal recessive nonsyndromic deafness 97

Organism: Mus musculus
Source: Alliance of Genome Resources disease annotations
Evidence codes: IEA electronic annotation

An autosomal recessive nonsyndromic deafness that has material basis in mutation in the MET gene on chromosome 7q31.

Associated genes (1):
- Met (met proto-oncogene, receptor tyrosine kinase): implicated via orthology, IEA based on MET (Hsa)

Identifier: DOID:0110539
Synonyms: autosomal recessive deafness 97; AUTOSOMAL RECESSIVE NONSYNDROMIC HEARING LOSS 97; DFNB97
Parent terms: is a autosomal recessive nonsyndromic deafness
